Organism: Homo sapiens
Source: Probes & Drugs

Targets (5):
- NPY1R (neuropeptide Y receptor Y1): agonist; biochemical pActivity 10.02; cellular pActivity 9.3
- NPY4R (neuropeptide Y receptor Y4): agonist; biochemical pActivity 8.0; cellular pActivity 6.46
- NPY5R (neuropeptide Y receptor Y5): agonist; biochemical pActivity 9.1; cellular pActivity 8.59
- NPY2R (neuropeptide Y receptor Y2): agonist; biochemical pActivity 9.3; cellular pActivity 9.82
- PRLHR (prolactin releasing hormone receptor): antagonist; biochemical pActivity 5.4

Compound: HUMAN NEUROPEPTIDE Y
